MYL12A
Homo sapiens, miEAA, miRTarBase mature

microRNAs (28):
- hsa-miR-1275
- hsa-miR-133a-5p
- hsa-miR-140-3p
- hsa-miR-154-5p
- hsa-miR-3154
- hsa-miR-3175
- hsa-miR-4434
- hsa-miR-4446-3p
- hsa-miR-4492
- hsa-miR-4498
- hsa-miR-4516
- hsa-miR-4525
- hsa-miR-4665-5p
- hsa-miR-4723-5p
- hsa-miR-5001-5p
- hsa-miR-5010-5p
- hsa-miR-5698
- hsa-miR-5703
- hsa-miR-625-5p
- hsa-miR-6502-3p
- hsa-miR-6751-5p
- hsa-miR-6770-5p
- hsa-miR-6803-5p
- hsa-miR-6870-5p
- hsa-miR-6878-5p
- hsa-miR-7109-5p
- hsa-miR-7111-5p
- hsa-miR-762
